Organism: Homo sapiens
Source: Enrichr library Orphanet Augmented 2021
Set type: genes associated with a disease
Resource: http://www.orphadata.org/

Genes (101):
LILRB5, SIGLEC10, PTAFR, PSTPIP1, PLEKHM1P1, CIITA, FPR1, MYO15B, SPI1, APOBEC3A, ZNF276, HSPA7, SLC12A9, SIGLEC5, SLC46A2, CFP, ADAM8, CD300C, NCF1B, C5AR1, IL17RA, SLC11A1, LRRC25, PLCB2, PIK3R6,
DENND3, LST1, SIGLEC14, ANKRD13D, HK3, MOB3A, HCK, MYO1F, LILRA5, SIRPB1, CSF3R, SH3BP2, NCF1, LILRB1, CCDC88B, FCGR2C, MS4A14, FGD2, ADGRE2, ARAP1, TYROBP, LILRA2, CEACAM4, SIGLEC9, PTPRE,
ITGAX, FPR2, MYO9B, FGR, NFAM1, NAIP, PHYKPL, ADGRE3, LILRA3, NOD2, AKNA, SIGLEC7, STK10, CD300LB, MPEG1, LILRB3, CD300LF, ARHGAP27, LRCH4, IGSF6, LILRA6, CD300E, GMIP, TLR8, GPR132,
MNDA, FCN1, CYTH4, NAGK, AC018755, OSCAR, PRAM1, LILRB2, SIRPB2, RASGRP4, LILRA1, PEAK3, CLEC7A, FMNL1, ARHGAP30, NCF1C, CLEC12A, AOAH, CEACAM3, CD300A, CSF2RB, PILRA, APOBR, MEFV, ATG16L2,
SCARF1

Gene set: Cherubism ORPHA:184
